# cellular response to lipopolysaccharide

Organism: Rattus norvegicus
Source: Gene Ontology annotations
Aspect: biological process
Evidence codes: IBA biological aspect of ancestor; IDA direct assay; IEA electronic annotation; IEP expression pattern; IGI genetic interaction; IMP mutant phenotype; ISO sequence orthology; ISS sequence or structural similarity

Any process that results in a change in state or activity of a cell (in terms of movement, secretion, enzyme production, gene expression, etc.) as a result of a lipopolysaccharide stimulus; lipopolysaccharide is a major component of the cell wall of gram-negative bacteria.

Genes annotated directly (113):
- Irak1 (interleukin-1 receptor-associated kinase 1): involved in, IEP PMID:15793310
- Cyp17a1 (cytochrome P450, family 17, subfamily a, polypeptide 1): involved in, IEP PMID:20665543
- Tfpi (tissue factor pathway inhibitor): involved in, IEP PMID:11816723
- Efnb2 (ephrin B2): involved in, IEP PMID:33794069
- Ptger3 (prostaglandin E receptor 3): involved in, IEP PMID:14636300
- Plscr2 (phospholipid scramblase 2): involved in, IEA
- Mir140 (microRNA 140): acts upstream of or within, ISO | involved in, ISO
- Hamp (hepcidin antimicrobial peptide): involved in, IEP PMID:23506423
- Lbp (lipopolysaccharide binding protein): acts upstream of or within, ISO | involved in, ISS; ISO
- Tspo (translocator protein): involved in, IEP PMID:14678758
- Abcb1a (ATP binding cassette subfamily B member 1A): involved in, IEP PMID:20300455
- Abcc2 (ATP binding cassette subfamily C member 2): involved in, IEP PMID:20702406
- Fubp1 (far upstream element binding protein 1): involved in, IEP PMID:23797733
- Nfkbib (NFKB inhibitor beta): acts upstream of or within, ISO | involved in, IBA
- Ccl5 (C-C motif chemokine ligand 5): involved in, IEP PMID:20578038
- Hif1a (hypoxia inducible factor 1 subunit alpha): involved in, IEP PMID:19940979; IEA
- Prpf8 (pre-mRNA processing factor 8): involved in, IDA PMID:1345341
- Fn1 (fibronectin 1): involved in, IEP PMID:11819312
- Slc7a5 (solute carrier family 7 member 5): involved in, IEP PMID:29687865
- Csf2 (colony stimulating factor 2): involved in, IEP PMID:18387647
- Grk6 (G protein-coupled receptor kinase 6): involved in, IEP PMID:23359120
- Myd88 (MYD88, innate immune signal transduction adaptor): involved in, IEP PMID:21849156; IGI with RGDID:3249 PMID:25342286; ISO
- Thpol1 (thrombopoietin like 1): involved in, IEP PMID:20236022
- P2ry2 (purinergic receptor P2Y2): involved in, IEP PMID:18689605
- Gata1 (GATA binding protein 1): involved in, IDA PMID:17687519
- Cpeb1 (cytoplasmic polyadenylation element binding protein 1): involved in, IEP PMID:21620800
- Entpd1 (ectonucleoside triphosphate diphosphohydrolase 1): involved in, IEP PMID:23990338
- Ogt (O-linked N-acetylglucosamine (GlcNAc) transferase): involved in, IMP PMID:19098112
- Ptgs2 (prostaglandin-endoperoxide synthase 2): involved in, IEP PMID:18769055
- Cxcl10 (C-X-C motif chemokine ligand 10): acts upstream of or within, ISO | involved in, IBA
- Mir21 (microRNA 21): involved in, IEP PMID:30542412; ISO
- Bysl (bystin-like): involved in, IEP PMID:15305856
- Ccl20 (C-C motif chemokine ligand 20): involved in, IEP PMID:15618187
- Serpine1 (serpin family E member 1): involved in, IEP PMID:20060032; IEP PMID:25342286; IMP PMID:25342286; ISO
- Kmo (kynurenine 3-monooxygenase): involved in, IEP PMID:26524415
- Vwf (von Willebrand factor): involved in, IEP PMID:17708840
- Fgfr1 (Fibroblast growth factor receptor 1): involved in, IEP PMID:30250515
- Hmgcs2 (3-hydroxy-3-methylglutaryl-CoA synthase 2): involved in, IEP PMID:11578593
- Il10 (interleukin 10): acts upstream of or within, ISO | involved in, IEA; ISO
- Tlr4 (toll-like receptor 4): acts upstream of or within, ISO | involved in, IEP PMID:20438866; IEP PMID:21849156; IGI with RGDID:3249 PMID:25342286; ISO
- Src (SRC proto-oncogene, non-receptor tyrosine kinase): involved in, IEP PMID:20149623
- Hsf1 (heat shock transcription factor 1): involved in, IEP PMID:21540803
- Arg2 (arginase 2): involved in, IEP PMID:11250887
- Mir499a (microRNA 499a): involved in, IEP PMID:26659076
- Cdk19 (cyclin-dependent kinase 19): involved in, IEP PMID:20066559
- Ly96 (lymphocyte antigen 96): involved in, IMP PMID:21849156; IGI with RGDID:3249 PMID:25342286; ISO
- Tbxa2r (thromboxane A2 receptor): involved in, IMP PMID:10513923
- Cxcl2 (C-X-C motif chemokine ligand 2): involved in, IEP PMID:16239643
- Tnf (tumor necrosis factor): acts upstream of or within, ISO | involved in, IEP PMID:10959811; IEP PMID:15602748; IMP PMID:17964727; IEP PMID:21849156; 4 more
- Hsp90aa1 (heat shock protein 90 alpha family class A member 1): involved in, IEP PMID:39395636
- Sgms1 (sphingomyelin synthase 1): involved in, IEP PMID:12353928
- Trem1 (triggering receptor expressed on myeloid cells 1): involved in, IEP PMID:26383906
- Cfh (complement factor H): acts upstream of or within, ISO | involved in, IEP PMID:12121434
- Ghsr (growth hormone secretagogue receptor): involved in, IEP PMID:15155262
- Gfer (growth factor, augmenter of liver regeneration): involved in, IEP PMID:23073658
- Vldlr (very low density lipoprotein receptor): involved in, IEP PMID:16376325
- Ednrb (endothelin receptor type B): involved in, IEP PMID:18091567
- Smr3b (submaxillary gland androgen regulated protein 3B): involved in, IDA PMID:9321881
- Cd40 (CD40 molecule): involved in, IEP PMID:19271152
- Il6 (interleukin 6): acts upstream of or within, ISO | involved in, IEP PMID:21849156; IEP PMID:2789217; IEA
- Plau (plasminogen activator, urokinase): involved in, IEP PMID:19184369
- Lcn2 (lipocalin 2): involved in, IEP PMID:19329498
- Cxcl6 (C-X-C motif chemokine ligand 6): involved in, IEP PMID:15778492; IBA; ISO
- Park7 (Parkinsonism associated deglycase): involved in, IEP PMID:23847046
- Mmp1 (matrix metallopeptidase 1): involved in, IEP PMID:21683124
- Il18 (interleukin 18): involved in, IEP PMID:11739527; IBA
- Ifnb1 (interferon beta 1): involved in, IEP PMID:18412159
- Fcgr2b (Fc gamma receptor 2B): involved in, IEP PMID:19106808
- Aif1 (allograft inflammatory factor 1): involved in, IEP PMID:18717813
- Il1b (interleukin 1 beta): involved in, IEP PMID:21849156; IEP PMID:23200736; IEP PMID:25342286; IGI with RGDID:3249 PMID:25342286; 1 more
- Cd14 (CD14 molecule): acts upstream of or within, ISO | involved in, IEP PMID:22511970; ISS; IBA; IEA; 1 more
- Ppard (peroxisome proliferator-activated receptor delta): involved in, IDA PMID:15728586
- Ephb2 (Eph receptor B2): involved in, IEP PMID:33794069
- Cd86 (CD86 molecule): acts upstream of or within, ISO | involved in, IEP PMID:21039614
- Il24 (interleukin 24): involved in, IEP PMID:12182458
- Cebpb (CCAAT/enhancer binding protein beta): involved in, IDA PMID:18405661
- Tlr9 (toll-like receptor 9): involved in, IEP PMID:20655116; IEP PMID:21308757
- Esr2 (estrogen receptor 2): involved in, IMP PMID:21127968
- Capn2 (calpain 2): involved in, IEP PMID:23390485
- Nfkb1 (nuclear factor kappa B subunit 1): acts upstream of or within, ISO | involved in, IDA PMID:16842873; IEA; ISO
- Socs1 (suppressor of cytokine signaling 1): involved in, IEP PMID:21742974
- Ass1 (argininosuccinate synthase 1): involved in, IEP PMID:9879717
- Icam1 (intercellular adhesion molecule 1): involved in, IEP PMID:20674665
- Mmp9 (matrix metallopeptidase 9): involved in, IEP PMID:21683124
- Ppargc1a (PPARG coactivator 1 alpha): involved in, IEP PMID:19853624
- Cxcl3 (C-X-C motif chemokine ligand 3): involved in, IEP PMID:10738946
- Mir146a (microRNA 146a): acts upstream of or within, ISO | involved in, ISO
- Mmp8 (matrix metallopeptidase 8): involved in, IMP (occurs in microglial cell) PMID:25049354; ISO
- Cebpe (CCAAT/enhancer binding protein epsilon): involved in, IEP PMID:9593684
- Csf3 (colony stimulating factor 3): involved in, IEP PMID:19732808
- Mir223 (microRNA 223): acts upstream of or within, ISO | involved in, IEP PMID:29707878; ISO
- Adamts13 (ADAM metallopeptidase with thrombospondin type 1 motif, 13): involved in, IEP PMID:22871409
- Epas1 (endothelial PAS domain protein 1): involved in, IEP PMID:12099714; IEA
- Rela (RELA proto-oncogene, NF-kB subunit): involved in, IDA PMID:15728586; IGI with RGDID:3249 PMID:25342286; IEP PMID:9918814; ISO
- Mapk9 (mitogen-activated protein kinase 9): involved in, IEP PMID:9475517
- Fcgr3a (Fc gamma receptor 3A): involved in, IDA PMID:19106808
- Hnrnpm (heterogeneous nuclear ribonucleoprotein M): involved in, IEP PMID:14597422
- Cyp11a1 (cytochrome P450, family 11, subfamily a, polypeptide 1): involved in, IEP PMID:20665543
- Nos2 (nitric oxide synthase 2): acts upstream of or within, ISO | involved in, IEP PMID:21975807; IEA
- Arg1 (arginase 1): involved in, IEP PMID:9013624
- Tlr5 (toll-like receptor 5): involved in, IEP PMID:21308757
- Oprk1 (opioid receptor, kappa 1): involved in, IEP PMID:9645969
- Nucleolin (nucleolin multifunctional protein): involved in, IMP PMID:21309751
- Hdac5 (histone deacetylase 5): involved in, IEP PMID:22933299
- Gbp2 (guanylate binding protein 2): acts upstream of or within, ISO | involved in, ISS; ISO
- Map2k3 (mitogen activated protein kinase kinase 3): involved in, IDA PMID:14670949
- Ltc4s (leukotriene C4 synthase): involved in, IEP PMID:9794912
- Camp (cathelicidin antimicrobial peptide): involved in, IEP PMID:19879657; IEP PMID:26527065; IEP PMID:29396644
- Cx3cr1 (C-X3-C motif chemokine receptor 1): involved in, IEP PMID:10422773; ISO
- Entpd2 (ectonucleoside triphosphate diphosphohydrolase 2): involved in, IEP PMID:23990338
- Tnip3 (TNFAIP3 interacting protein 3): involved in, IBA; ISO
- Star (steroidogenic acute regulatory protein): involved in, IEP PMID:20665543
- Ccl2 (C-C motif chemokine ligand 2): involved in, IEP PMID:8921263; IEA; ISO

Genes annotated directly: involved in, ISS; ISO (8):
- Cdc73 (cell division cycle 73)
- Mef2c (myocyte enhancer factor 2C)
- Xbp1 (X-box binding protein 1)
- Zfp36 (zinc finger protein 36)
- Gstp1 (glutathione S-transferase pi 1)
- Vim (vimentin)
- Git1 (GIT ArfGAP 1)
- Dab2ip (DAB2 interacting protein)

Genes annotated directly: involved in, ISO (47):
- Tnfrsf1b (TNF receptor superfamily member 1B)
- Tnfsf4 (TNF superfamily member 4)
- Wnt5a (Wnt family member 5A)
- Havcr2 (hepatitis A virus cellular receptor 2)
- Hmgb2l2 (high mobility group box 2 like 2)
- Ldoc1 (LDOC1, regulator of NFKB signaling)
- Adam9 (ADAM metallopeptidase domain 9)
- Pde2a (phosphodiesterase 2A)
- Casp1 (caspase 1)
- Pdcd4 (programmed cell death 4)
- Tnfrsf1a (TNF receptor superfamily member 1A)
- Mir128-1 (microRNA 128-1)
- Slc12a2 (solute carrier family 12 member 2)
- Ticam1 (TIR domain containing adaptor molecule 1)
- Map2k7 (mitogen activated protein kinase kinase 7)
- Gfi1 (growth factor independent 1 transcriptional repressor)
- Cd200 (Cd200 molecule)
- Axl (Axl receptor tyrosine kinase)
- Mir187 (microRNA 187)
- Hmgb2l1 (high mobility group box 2-like 1)
- Ccr5 (C-C motif chemokine receptor 5)
- Nr1d1 (nuclear receptor subfamily 1, group D, member 1)
- Plscr3 (phospholipid scramblase 3)
- Stap1 (signal transducing adaptor family member 1)
- Selenos (selenoprotein S)
- Pabpn1 (poly(A) binding protein, nuclear 1)
- Nr1h3 (nuclear receptor subfamily 1, group H, member 3)
- Cd68 (Cd68 molecule)
- Irgm (immunity-related GTPase M)
- Nr1h4 (nuclear receptor subfamily 1, group H, member 4)
- Cxcl16 (C-X-C motif chemokine ligand 16)
- Trim41 (tripartite motif-containing 41)
- B2m (beta-2 microglobulin)
- Ticam2 (TIR domain containing adaptor molecule 2)
- Plscr4 (phospholipid scramblase 4)
- Cactin (cactin, spliceosome C complex subunit)
- Gbp1 (guanylate binding protein 1)
- Hmgb1 (high mobility group box 1)
- Plscr1 (phospholipid scramblase 1)
- Jun (Jun proto-oncogene, AP-1 transcription factor subunit)
- Arid5a (AT-rich interaction domain 5A)
- Fcar (Fc alpha receptor)
- Nuggc (nuclear GTPase, germinal center associated)
- Hadhb (hydroxyacyl-CoA dehydrogenase trifunctional multienzyme complex subunit beta)
- Hmgb2 (high mobility group box 2)
- Rhoa (ras homolog family member A)
- Mir128-2 (microRNA 128-2)

Genes annotated directly: acts upstream of or within, ISO (87):
- Cd36l1 (CD36 molecule like 1)
- Mir205 (microRNA 205)
- Mir409 (microRNA 409)
- Abl1 (ABL proto-oncogene 1, non-receptor tyrosine kinase)
- Cr2 (complement C3d receptor 2)
- Mir193a (microRNA 193a)
- Stat4 (signal transducer and activator of transcription 4)
- Mir381 (microRNA 381)
- Mir210 (microRNA 210)
- Mir26b (microRNA 26b)
- Il12b (interleukin 12B)
- Mir10a (microRNA 10a)
- Mir30c2 (microRNA 30c-2)
- Mir142 (microRNA 142)
- Mir27a (microRNA 27a)
- Mir181c (microRNA 181c)
- Mir146b (microRNA 146b)
- Aicda (activation-induced cytidine deaminase)
- Traf6 (TNF receptor associated factor 6)
- Pde4d (phosphodiesterase 4D)
- Cd80 (Cd80 molecule)
- Mir181a-1 (microRNA 181a-1)
- Mir383 (microRNA 383)
- Mir7b (microRNA 7b)
- Mirlet7g (microRNA let-7g)
- Defa3 (defensin alpha 3)
- LOC134486712 (platelet glycoprotein 4-like)
- Mir181b2 (microRNA 181b-2)
- Mir217 (microRNA 217)
- Mir7-1 (microRNA 7-1)
- Mir184 (microRNA 184)
- Mir598 (microRNA 598)
- Mir323 (microRNA 323)
- Mir500 (microRNA 500)
- Mir26a1 (microRNA 26a-1)
- Mir23b (microRNA 23b)
- Mrc1 (mannose receptor, C type 1)
- Cd300lb (CD300 molecule-like family member b)
- Mir98 (microRNA 98)
- Il12a (interleukin 12A)
- Mir155 (microRNA 155)
- Mir147 (microRNA 147)
- Stat1 (signal transducer and activator of transcription 1)
- Mir30c1 (microRNA 30c-1)
- Mir345 (microRNA 345)
- Mir139 (microRNA 139)
- Mir29b2 (microRNA 29b-2)
- Mir107 (microRNA 107)
- Mir494 (microRNA 494)
- Mir182 (microRNA 182)
- Mir24-2 (microRNA 24-2)
- Mir202 (microRNA 202)
- Irf8 (interferon regulatory factor 8)
- Mapk14 (mitogen activated protein kinase 14)
- Mir194-1 (microRNA 194-1)
- Mir181b1 (microRNA 181b-1)
- Epsti1 (epithelial stromal interaction 1)
- Mapk8 (mitogen-activated protein kinase 8)
- Ripk2 (receptor-interacting serine-threonine kinase 2)
- Litaf (lipopolysaccharide-induced TNF factor)
- Ifng (interferon gamma)
- Bcr (BCR activator of RhoGEF and GTPase)
- Mir484 (microRNA 484)
- Mir200c (microRNA 200c)
- Spon2 (spondin 2)
- Mir16-2 (microRNA 16-2)
- Mir425 (microRNA 425)
- Cd36 (CD36 molecule)
- Mir24-1 (microRNA 24-1)
- Mir181a2 (microRNA 181a-2)
- Mir30b (microRNA 30b)
- Cdk4 (cyclin-dependent kinase 4)
- Mir30d (microRNA 30d)
- Jak2 (Janus kinase 2)
- Mir293 (microRNA 293)
- Mir125a (microRNA 125a)
- Mir199a2 (microRNA 199a-2)
- Cmpk2 (cytidine/uridine monophosphate kinase 2)
- Klrk1 (killer cell lectin like receptor K1)
- Mir150 (microRNA 150)
- Mir29b1 (microRNA 29b-1)
- Mir29a (microRNA 29a)
- Mir7-2 (microRNA 7-2)
- Mir194-2 (microRNA 194-2)
- Mir29b-3 (microRNA mir-29b-3)
- Pde4b (phosphodiesterase 4B)
- Irf3 (interferon regulatory factor 3)

Genes annotated directly: involved in, ISS; IEA; ISO (6):
- Bcl10 (BCL10, immune signaling adaptor)
- Chmp5 (charged multivesicular body protein 5)
- Nfkbil1 (NFKB inhibitor like 1)
- Paf1 (PAF1 component of Paf1/RNA polymerase II complex)
- Plaa (phospholipase A2, activating protein)
- Zc3h12a (zinc finger CCCH type containing 12A)

Genes annotated directly: involved in, IBA (8):
Cxcl13, Cxcl9, Il1a, Il1f10, Il36a, Il36g, Il36rn, Pf4

Genes annotated directly: involved in, IEA; ISO (19):
- Abca1 (ATP binding cassette subfamily A member 1)
- Acod1 (aconitate decarboxylase 1)
- Akap8 (A-kinase anchoring protein 8)
- Ankrd1 (ankyrin repeat domain 1)
- Casp7 (caspase 7)
- Ctr9 (CTR9 component of Paf1/RNA polymerase II complex)
- Gbp4 (guanylate binding protein 4)
- Gbp5 (guanylate binding protein 5)
- Malt1 (MALT1 paracaspase)
- Nfkbiz (NFKB inhibitor zeta)
- Nlrp3 (NLR family, pyrin domain containing 3)
- Nod2 (nucleotide-binding oligomerization domain containing 2)
- Ppm1e (protein phosphatase, Mg2+/Mn2+ dependent, 1E)
- Pycard (PYD and CARD domain containing)
- Rara (retinoic acid receptor, alpha)
- Sbno2 (strawberry notch homolog 2)
- Shpk (sedoheptulokinase)
- Tnfaip3 (TNF alpha induced protein 3)
- Tnip2 (TNFAIP3 interacting protein 2)

Genes annotated directly: acts upstream of or within, ISO | involved in, IEA (5):
- Cd180 (CD180 molecule)
- Mir224 (microRNA 224)
- Mir342 (microRNA 342)
- Mir431 (microRNA 431)
- Mir433 (microRNA 433)

Further genes annotated to more specific terms (26):
- Irak2 (interleukin-1 receptor-associated kinase 2)
- Nfkbia (NFKB inhibitor alpha)
- Gsk3a (glycogen synthase kinase 3 alpha)
- Pxn (paxillin)
- Bpi (bactericidal/permeability-increasing protein)
- Lyn (LYN proto-oncogene, Src family tyrosine kinase)
- Scarb1 (scavenger receptor class B, member 1)
- Spi1 (Spi-1 proto-oncogene)
- Nr2c2 (nuclear receptor subfamily 2, group C, member 2)
- Cd6 (Cd6 molecule)
- Ptpn22 (protein tyrosine phosphatase, non-receptor type 22)
- Tlr2 (toll-like receptor 2)
- Ptafr (platelet-activating factor receptor)
- Mapk3 (mitogen activated protein kinase 3)
- Akt1 (AKT serine/threonine kinase 1)
- Mapk1 (mitogen activated protein kinase 1)
- Nos3 (nitric oxide synthase 3)
- Mtdh (metadherin)
- Tlr6 (toll-like receptor 6)
- Gsk3b (glycogen synthase kinase 3 beta)
- Prkce (protein kinase C, epsilon)
- Tlr1 (toll-like receptor 1)
- Tifab (TIFA inhibitor)
- Plcg2 (phospholipase C, gamma 2)
- Irak4 (interleukin-1 receptor-associated kinase 4)
- Irak3 (interleukin-1 receptor-associated kinase 3)

Identifier: GO:0071222
Synonyms: cellular response to LPS
Parent terms: is a response to lipopolysaccharide; is a cellular response to molecule of bacterial origin; is a cellular response to lipid; is a cellular response to oxygen-containing compound
Child terms with annotated genes: lipopolysaccharide-mediated signaling pathway (47); tolerance induction to lipopolysaccharide (2)
